ClinVar Gene-Phenotype Associations
Organism: Homo sapiens
Source: Harmonizome
SNP-phenotype associations curated by ClinVar users from various sources

Autosomal recessive congenital ichthyosis 5: CYP4F22
Myasthenic syndrome, congenital, with pre- and postsynaptic defects: AGRN
Thrombophilia due to activated protein C resistance: F5
Robinow Sorauf syndrome: TWIST1
Ovarian dysgenesis 2: BMP15
Mental retardation, autosomal recessive 14: TECR
Usher syndrome, type 1G: PCDH15, USH1G
Thyroid dyshormonogenesis 6: DUOX2
Ichthyosis, follicular atrophoderma, hypotrichosis, and hypohidrosis: ST14
Peroxisome biogenesis disorder 7A: PEX26
Autoinflammation, antibody deficiency, and immune dysregulation, plcg2-associated: PLCG2
Mental retardation, autosomal recessive 44: METTL23
Familial juvenile gout: UMOD
Bardet-Biedl syndrome 4: BBS4
Congenital stationary night blindness, type 1F: LRIT3
Polycystic lipomembranous osteodysplasia with sclerosing leukoencephalopathy: TREM2, TYROBP
  Nasu-Hakola disease (NHD), also referred to as polycystic lipomembranous osteodysplasia with sclerosing leukoencephalopathy (PLOSL), is a rare inherited leukodystrophy characterized by progressive presenile dementia associated with recurrent bone fractures due to polycystic osseous lesions of the lower and upper extremities. (Orphanet Rare Disease Ontology, Orphanet_2770)
Distal spinal muscular atrophy, X-linked 3: ATP7A
Peutz-Jeghers syndrome: STK11
  OMIM mapping confirmed by DO. [SN]. (Human Disease Ontology, DOID_3852)
Stiff skin syndrome: FBN1
Microtia, hearing impairment, and cleft palate: HOXA2
Verheij syndrome: PUF60
Amyotrophic lateral sclerosis type 6: FUS
  A type of ALS caused_by mutation located_in FUS gene located_in chromosome 16. (Human Disease Ontology, DOID_0060198)
MACROTHROMBOCYTOPENIA, AUTOSOMAL DOMINANT, TUBB1-RELATED: TUBB1
Insulin-like growth factor I deficiency: IGF1
Lattice corneal dystrophy Type I: TGFBI
  Type I lattice corneal dystrophy (LCDI) is a frequent form of stromal corneal dystrophy (see this term) characterized by a network of delicate interdigitating branching filamentous opacities within the cornea with progressive visual impairment and no systemic manifestations. (Orphanet Rare Disease Ontology, Orphanet_98964)
Deficiency of alpha-mannosidase: MAN2B1
Parkinson disease 2: PRKN
Non-syndromic genetic deafness: MYO6
Pontocerebellar hypoplasia type 1: VRK1
  Pontocerebellar hypoplasia type 1 (PCH1), also known as Norman's disease, is a clinically and genetically heterogeneous group of autosomal recessive disorders with a prenatal onset characterized by diffuse muscular atrophy secondary to pontocerebellar hypoplasia and spinal cord anterior horn cell degeneration resulting in early death. (Orphanet Rare Disease Ontology, Orphanet_2254)
Warburg micro syndrome 1: RAB3GAP1
